Phenotype: spinal cord inflammation
Species: Mus musculus
Database: Mouse Genome Informatics, Mammalian Phenotype annotations of single-gene genotypes
Description: local accumulation of fluid, plasma proteins, and leukocytes in the spinal cord
Identifier: MP:0030987
Synonyms: myelitis
Parent terms: is a CNS inflammation

Genes whose perturbation gives this phenotype (2):
- H2-D1 (histocompatibility 2, D region locus 1): H2-D1<bm14>/H2-D1<bm14> PMID:15728484
- Sh3bp2 (SH3-domain binding protein 2): Sh3bp2<tm1Bjro>/Sh3bp2<tm1Bjro> PMID:17218256
